# JUNB (JunB proto-oncogene, AP-1 transcription factor subunit)

Organism: Homo sapiens
Source: DoRothEA
Confidence scale: A (highest, curated) to E (lowest, predicted from motifs or co-expression)

Confidence C, positive mode of regulation (52):
SH3BP5, ROCK2, ZFP36L1, GNA12, PIM1, SPRED2, SMARCA2, EGR2, EGFR, CMIP, FHAD1, PTGS2, WWTR1, AUTS2, IER5, TGIF1, CLU, CCDC12, LMNA, DMD, VOPP1, TBC1D14, BHLHE40, TMSB4X, RTN4,
ZBTB20, ZNF217, ZFP36L2, EHD1, TIAM2, UBC, FOSL1, NACA2, EHF, LIMS1, BACH1, AKAP13, AMPD3, KAZN, SEC14L1, KLF6, CUEDC1, KALRN, IVL, CDKN2A, MICAL2, KCNMA1, SLC12A8, FOXK1, ABCC1,
GMDS, TNRC6B
